Organism: Mus musculus
Source: miEAA, GO Annotations indirect mature

microRNAs (10):
mmu-miR-374b-5p, mmu-miR-200c-3p, mmu-miR-369-3p, mmu-miR-200b-3p, mmu-miR-17-5p, mmu-miR-362-5p, mmu-miR-136-5p, mmu-miR-539-5p, mmu-miR-26a-5p, mmu-miR-429-3p

microRNA set: positive regulation of anterograde synaptic vesicle transport (GO:1903744)
